Organism: Mus musculus
Source: DIANA-TarBase v9

Targets supported by HITS-CLIP (3):
- Zfx (zinc finger protein X-linked)
- Gpr183 (G protein-coupled receptor 183)
- Gng2 (guanine nucleotide binding protein (G protein), gamma 2)

microRNA: mmu-miR-1941-5p
